Organism: Homo sapiens
Source: Harmonizome dataset GWASdb SNP-Phenotype Associations
Set type: phenotype
Association: gene-phenotype associations by manual GWAS curation
Measurement: genetic association by data aggregation from genome-wide association and other genetic association studies

Genes (365):
HLA-DRA, IL23R, STAT4, TSBP1, LPP, ATG16L1, NOTCH4, TNXB, BLTP1, OTUD3, ATXN2, ITGAM, HLA-DPA1, ERBB3, BAG6, TAP2, MCCD1, CARINH, HLA-F-AS1, EHMT2, CLEC16A, HLA-DMB, C2, NAA25, CD58,
NKX2-3, ETS1, CTSH, HLA-DQA2, HLA-DQB2, HLA-DRB4, IL13, EVI5, TAGAP, ZGPAT, CFB, TRAF1, TNFRSF1A, TNFSF14, AHI1, TNPO3, LACC1, BTNL2, PUS10, TNIP1, HLA-DQA1, TNFAIP3, GSDMB, CEP43, MST1,
MMEL1, BACH2, GLIS3, ANKRD55, CD86, SIRPG, IL2RA, HLA-DMA, CCR6, CD69, IFIH1, PRKD2, CYP24A1, METTL1, CDSN, PSORS1C1, POU5F1, CTLA4, CBLB, STAT3, SP140, PTPN2, TNFSF15, TCF19, SLC30A7,
KIF1B, BANK1, RNF5, BRD2, NCOA5, SPRED2, PPT2, CDKAL1, ZMIZ1, STAT2, LOC100506459, ITLN1, JAZF1, INAVA, ATXN2L, AGAP2, HORMAD2, SBNO2, DHX16, ICOSLG, AGER, TIMMDC1, MALT1, CD247, CD6,
IGF2, PHRF1, DKKL1, MAPK1, ZNF767P, SKAP2, ICOS, RNASEL, HLA-DPB1, PXK, PLEK, PVT1, ARHGAP31, CD40, CLECL1, CD226, SPATA2, MPV17L2, MERTK, C6orf15, ADAD1, SLC15A2, UBASH3A, BATF, CIMAP1B,
IL7R, CTNNA3, MLANA, ZFP90, LOC100506047, SLC44A4, IL17REL, MACIR, FAM107A, HLA-F, RPS6KB1, KCNMA1, ZBTB46, MANBA, SOX5, PRRC2A, HSPA1L, WHR1, MGAT5, EPS15L1, SKIC2, HCG22, HACE1, PRKRA, SPEF2,
LOC100294145, NELFE, SAE1, AK5, SUMF1, MSH5, MPHOSPH9, MYNN, SNHG28, TMEM39A, CLSTN2, SYK, GRB10, ARHGEF10, GPC5, PVR, ZNF433, KIF21B, VAV2, TRIM31, KANK1, MUCL3, LINC01551, ASAP1, PDZRN4,
CSMD1, LEKR1, NDFIP1, DNAJB11, RAPGEF5, RPL5, RREB1, RELN, FCRL3, NRXN1, MOG, C1GALT1, ALPK2, TRIM2, EGFL6, CHST12, PLCL2, NLRP11, CARMIL1, SLC24A3, TIAM1, TOGARAM2, TLL1, PCSK5, YWHAG,
MET, AXDND1, OPCML, TG, KPNB1, IL12A, LOC100506023, NCKAP5, GPR75-ASB3, SAMD12, VTI1A, POPDC3, POU2F3, FHIT, DDX39B, IMMP2L, HSDL1, ETV6, CDH18, PCDH7, DYSF, DIPK1A, ELMO1, ERBB4, PHACTR2,
HS6ST3, TRIM10, HDAC9, SDCBP2, NXN, TBC1D4, CLDN14, RNF213, PARD3B, TNKS, SMAD3, EFNA5, APBB1IP, MCTP2, CNDP2, GRM7, DGKQ, DPPA2, PKIA, HEMK1, RBMS3, CCHCR1, MAML3, GATC, CYFIP1,
NKAIN2, ALDH1A2, EVA1A, HSD17B2, CD300A, ZNF423, NSD1, CASK, COL27A1, SLIT3, NPHS2, DENND1A, ERG, TGFBR3, LRRC4C, PSORS1C2, ANKRD26P3, GRIK1, NRG1, GALNT17, CTNND2, STX8, E2F5, MAGEB10, TNP2,
RBFOX1, TRAPPC9, ST6GALNAC3, LOC388210, CACNA2D1, CPVL, MUC22, PTCHD1-AS, CPE, KSR2, ARHGEF12, CADM2, MUC21, SYN3, ZBTB20, CRACD, CPNE4, AACS, RIN2, BABAM2, ARHGEF3, TRIM26, ASB3, APOM, DNAAF4,
A2ML1, PLXNA2, CNTN6, ROBO2, OSBP2, NCF4, IL6, EPHA6, SFSWAP, LOC158435, RPS6KA1, ARHGAP17, PPP3CA, ZFP69, IL7, RAB3B, HNRNPLL, RRP1B, ALK, ARMC9, GFI1, AGBL1, KDM4C, TSPAN16, IRAK2,
GRIK4, GIMAP1-GIMAP5, DSCAML1, NOL10, TENM4, CENPM, AGPAT1, CHODL, RSPO2, NPAS3, C1QB, SUSD3, DOCK2, SORBS2, CADPS2, FBXO32, USP8, HPGDS, DNM3, LRRK1, UNC5B, PTGER3, CTNNA2, ICAM3, PDZD2,
CDH11, TTYH2, IL12RB2, HAPLN1, COL25A1, PAK5, TAFA1, MXD1, HDGFL3, DIAPH1, CYB5B, LOC440600, KLRB1, DSCAM, STK39

Set: sclerosis of skull base
Increased bone density of the skull base without significant changes in bony contour. (Human Phenotype Ontology, HP_0002694)
Link: http://jjwanglab.org/gwasdb/gwasdb2/gwasdb2/go_trait/HP:0002694
